GO term: signal transduction
Species: Candida albicans SC5314
Database: Gene Ontology annotations
Description: The cellular process in which a signal is conveyed to trigger a change in the activity or state of a cell. Signal transduction begins with reception of a signal (e.g. a ligand binding to a receptor or receptor activation by a stimulus such as light), or for signal transduction in the absence of ligand, signal-withdrawal or the activity of a constitutively active receptor. Signal transduction ends with regulation of a downstream cellular process, e.g. regulation of transcription or regulation of a metabolic process. Signal transduction covers signaling from receptors located on the surface of the cell and signaling via molecules located within the cell. For signaling between cells, signal transduction is restricted to events at and within the receiving cell.
Identifier: GO:0007165
Parent terms: is a cellular process; is a regulation of cellular process; part of cell communication; part of signaling; part of cellular response to stimulus
Child terms with annotated genes: signal transduction involved in filamentous growth (9); cell surface receptor signaling pathway (1); G protein-coupled receptor signaling pathway (15); hormone-mediated signaling pathway (1); carbohydrate mediated signaling (6); intracellular signal transduction (208); apoptotic signaling pathway (2)
Aspect: biological process
Evidence codes: IBA biological aspect of ancestor; IDA direct assay; IEA electronic annotation; IGI genetic interaction; ISS sequence or structural similarity

Genes annotated directly (12):
- BMH1 (14-3-3 family protein): acts upstream of or within, ISS PMID:11754483 | involved in, IBA
- CPH1 (homeodomain family transcription factor): acts upstream of or within, IGI PMID:9596738
- CPP1 (tyrosine/serine/threonine protein phosphatase): acts upstream of or within, IGI PMID:9596738 | involved in, IBA
- HGT4 (glucose sensor): acts upstream of or within, IDA PMID:17030998; ISS PMID:17030998
- KIS1 (Kis1p): acts upstream of or within, IGI with SGD:S000000829, SGD:S000002830, SGD:S000003176 PMID:15890650; ISS PMID:15890650 | involved in, IBA
- KIS2 (Kis2p): acts upstream of or within, IGI with SGD:S000000829, SGD:S000002830, SGD:S000003176 PMID:15890650; ISS PMID:15890650 | involved in, IBA
- MKC1 (mitogen-activated serine/threonine-protein kinase): acts upstream of or within, IGI with SGD:S000001072 PMID:7891715
- MSS4 (1-phosphatidylinositol-4-phosphate 5-kinase): acts upstream of or within, IGI with SGD:S000002616 PMID:12055293
- PKC1 (protein kinase C): acts upstream of or within, IGI with SGD:S000000201 PMID:8813761; ISS PMID:8813761
- PLC1 (phosphatidylinositol phospholipase C): acts upstream of or within, ISS PMID:9467900
- RIM101 (alkaline-responsive transcriptional regulator): acts upstream of or within, IGI with CGD:CAL0005125 PMID:15590834
- SNF7 (ESCRT-III subunit protein): acts upstream of or within, IGI with CGD:CAL0003879 PMID:15590834

Genes annotated directly: acts upstream of or within, IEA (11):
ECM25, RGD1, CAALFM_C701930CA, STE50, BEM2, RTS1, RGD3, SAC7, RHB1, CAALFM_CR07190WA, LRG1

Genes annotated directly: involved in, IBA (31):
- PTC4 (type 2C protein phosphatase)
- CDC42 (Rho family GTPase)
- SOK1 (Sok1p)
- CRL1 (Rho family GTPase)
- CMK1 (protein kinase)
- RIM111
- PTC6 (type 2C protein phosphatase)
- RHO2 (Rho family GTPase)
- YCK22
- MOB2 (Mob2p)
- RHO1 (Rho family GTPase)
- YCK2 (serine/threonine protein kinase)
- PTC2 (type 2C protein phosphatase)
- CAALFM_C107640CA (uncharacterized protein)
- PTP2 (tyrosine protein phosphatase)
- RHO3 (Rho family GTPase)
- WSC1 (Wsc1p)
- PTP1 (tyrosine protein phosphatase)
- RAC1 (Rho family GTPase)
- PTC1 (type 2C protein phosphatase)
- HRR25 (serine/threonine protein kinase)
- CAALFM_C602190CA (serine/threonine/tyrosine protein kinase)
- MOB1 (Mob1p)
- CAALFM_C101930WA (uncharacterized protein)
- MDG1 (Mdg1p)
- PTP3 (tyrosine protein phosphatase)
- CAALFM_C103470CA (putative serine/threonine protein kinase)
- CDC7 (serine/threonine protein kinase)
- CDC28 (cyclin-dependent serine/threonine-protein kinase)
- CMK2 (calmodulin-dependent protein kinase)
- RCK2 (serine/threonine protein kinase)

Further genes annotated to more specific terms (197):
RAD53 CAALFM_C204740CA STE11 CAALFM_C101180CA FLC2 YSY6 DBF2 CMP1 PKH2 GPR1 OMA1 MEC1 SSK1 DCK1 CYR1 IML1 PBS2 PHO84 KAR9 TUS1 SIT4 KIN2 MAD2 LTE1 SDS22
PLD1 CAALFM_C600770CA ROM2 HOG1 FAR1 GCN1 SKY2 VPS34 SST2 CDC5 RAS2 CDC14 CAALFM_CR05460WA YPK1 HTA1 CAALFM_C205350CA STE4 CST5 MEC3 NIK1 TPK1 TSC11 KAR2 CDC6 GDI1
RGA2 SRV2 QCR10 CAALFM_C101840CA CAALFM_C114020WA SUR7 SSU81 CAALFM_C604120CA TOR1 CAALFM_C102440CA IRA2 CDC48 RAS1 DOM34 CAALFM_C402700WA CAALFM_C307110WA IPL1 STT4 INP51 TCO89 CAALFM_C207530CA BPH1 AUT7 BEM3 CBK1
RDI1 IRE1 OPI1 GIN1 TEL1 GPA2 YBH3 STE18 MPS1 CAALFM_C403920WA GCN2 FUN31 TSC2 PSP2 BUB2 CAALFM_C307170CA CNB1 BUD2 CAG1 HST7 CDC24 DUN1 BCY1 TPK2 CAALFM_CR00820CA
RAD50 CDC15 GLC7 CEK2 PIKA CEK1 SCH9 SKN7 ORC1 MRE11 SLN1 CAALFM_C112430WA TIP41 DOT1 MEP2 RIM15 CAS4 SSK2 MSB2 CAALFM_C601480WA INP52 TAP42 CAALFM_C402860WA CAALFM_C405970WA GIN4
SGO1 CSC25 HMS1 YPD1 CAALFM_C106360WA SRR1 HYM1 CMD1 CRZ1 KOG1 CDH1 MDS3 MOH1 YRB1 ASC1 SKI2 CAALFM_C600540WA DCK2 BCK1 RSR1 UBC4 PKH3 FMP28 SNF1 CKA2
CAALFM_C604470CA GLE2 YBL053 DFI1 CSM3 STE3 CSK1 TEP1 CAALFM_C400030CA SOG2 RFC2 CDC45 BUD5 BUB3 ERG251 HSP90 CAALFM_CR10810CA SKO1 ECS3 DDC1 CAALFM_CR07850WA CLA4 INP54 KEL1 CAALFM_C208380CA
STE2 DCP2 GEM1 CAALFM_C704260WA CAALFM_C600260WA CAALFM_C112660WA TRX1 CHK1 IME2 CAALFM_C702780WA CST20 CAALFM_CR07470WA TEM1 MKK2 CAALFM_CR06090WA CAK1 CAALFM_C202520WA BUB1 RAD9 RCN1 CAALFM_C502390CA BFA1
